error-free postreplication DNA repair (GO:0042275)
Mus musculus, miEAA, GO Annotations indirect mature

microRNAs (20):
mmu-miR-3089-5p, mmu-miR-546, mmu-miR-500-3p, mmu-miR-466i-3p, mmu-miR-290a-5p, mmu-miR-741-3p, mmu-miR-339-5p, mmu-miR-10b-5p, mmu-miR-3082-3p, mmu-miR-5135, mmu-miR-292a-5p, mmu-miR-804, mmu-miR-362-3p, mmu-miR-501-3p, mmu-miR-1195, mmu-miR-3093-5p, mmu-miR-1950, mmu-miR-706, mmu-miR-10a-5p, mmu-miR-329-3p
